Gene list: kit
Species: Homo sapiens
Database: Harmonizome dataset GeneRIF Biological Term Annotations
Description: v-kit Hardy-Zuckerman 4 feline sarcoma viral oncogene homolog. This gene encodes the human homolog of the proto-oncogene c-kit. C-kit was first identified as the cellular homolog of the feline sarcoma viral oncogene v-kit. This protein is a type 3 transmembrane receptor for MGF (mast cell growth factor, also known as stem cell factor). Mutations in this gene are associated with gastrointestinal stromal tumors, mast cell disease, acute myelogenous lukemia, and piebaldism. Multiple transcript variants encoding different isoforms have been found for this gene. [provided by RefSeq, Jul 2008] (NCBI Entrez Gene Database, 3815)
Set type: biological term
Association: gene-biological term associations from literature-supported statements describing functions of genes
Measurement: association by literature curation

Genes (82):
ABL1 AKT1 AMELY AMH BCL2 BCL2L11 BCR BRAF CADM1 CASP3 CASP8 CASP9 CBFB CBL CCND1 CD300A CD5 CD99 CDC37 CIC CRK CSF1 CSF1R CTNNB1 EGFR
ETV1 EZR FCER1A FES FIP1L1 FLT3 FSHR HMGB1 IL6 INHBA JAK2 JAK3 KDR KIT KITLG KRAS KRT19 LCK LYN MAGEA3 MAGEC2 MIR218-1 MIR221 MIR222 MIR494
MITF MYC MYH11 NF2 NPM1 NR3C1 NRAS OSM PDGFB PDGFRA PDGFRB PIK3CA PML POU3F2 PRKCQ PROM1 RET ROCK1 RUNX1 RUNX1T1 S100A11 SHOX2 SNAI2 SOX2 SPRED1
TFAP2E TFRC TP53 TRDV2 TRGV9 VEGFA WT1
